Curated Gene Ontology annotations of one organism
Evidence codes: ISS sequence or structural similarity

DNA geometric change (biological process, GO:0032392)
- N321_09129 (High mobility group protein B3): involved in, ISS
- N321_08435 (High mobility group protein B2): involved in, ISS
- N321_06974 (HMG box domain-containing protein): involved in, ISS

absorption of visible light (biological process, GO:0016038)
- N321_04449 (Rhodopsin): involved in, ISS

activation of GTPase activity (biological process, GO:0090630)
- N321_11356 (Syndecan): involved in, ISS

calcium-mediated signaling (biological process, GO:0019722)
- N321_13523 (G-protein coupled receptors family 1 profile domain-containing protein): involved in, ISS

chondrocyte development (biological process, GO:0002063)
- N321_02238 (receptor protein serine/threonine kinase): involved in, ISS

courtship behavior (biological process, GO:0007619)
- N321_00948 (Tyrosine 3-monooxygenase): involved in, ISS

defense response to Gram-negative bacterium (biological process, GO:0050829)
- N321_08435: involved in, ISS

defense response to Gram-positive bacterium (biological process, GO:0050830)
- N321_08435: involved in, ISS

endochondral bone morphogenesis (biological process, GO:0060350)
- N321_11668 (Bone morphogenetic protein receptor type-2): involved in, ISS
- N321_02238: involved in, ISS

epithelial to mesenchymal transition involved in endocardial cushion formation (biological process, GO:0003198)
- N321_05698 (Ribosome receptor lysine/proline rich domain-containing protein): involved in, ISS

grooming behavior (biological process, GO:0007625)
- N321_00948: involved in, ISS

inflammatory response to antigenic stimulus (biological process, GO:0002437)
- N321_08435: involved in, ISS

light absorption (biological process, GO:0016037)
- N321_05045 (Rhodopsin): involved in, ISS
- N321_04449: involved in, ISS

mRNA stabilization (biological process, GO:0048255)
- N321_13862 (Glucagon / GIP / secretin / VIP family domain-containing protein): involved in, ISS

mesenchyme migration (biological process, GO:0090131)
- N321_13783 (Actin, aortic smooth muscle): involved in, ISS

muscle cell proliferation (biological process, GO:0033002)
- N321_03753 (Growth/differentiation factor 8): involved in, ISS

negative regulation of chondrocyte proliferation (biological process, GO:1902731)
- N321_02238: involved in, ISS

negative regulation of gene expression (biological process, GO:0010629)
- N321_08435: involved in, ISS
- N321_13597 (Hepatocyte growth factor): involved in, ISS (occurs in skeletal muscle satellite cell); involved in, ISS

negative regulation of myoblast proliferation (biological process, GO:2000818)
- N321_03753: involved in, ISS

negative regulation of satellite cell differentiation (biological process, GO:1902725)
- N321_03753: involved in, ISS
- N321_01934 (Glypican-1): involved in, ISS
- N321_13597: involved in, ISS
- N321_11356: involved in, ISS

negative regulation of skeletal muscle satellite cell proliferation (biological process, GO:1902723)
- N321_03753: involved in, ISS
- N321_01934: involved in, ISS
- N321_11356: involved in, ISS

positive regulation of cartilage development (biological process, GO:0061036)
- N321_11668: involved in, ISS
- N321_02238: involved in, ISS

positive regulation of gene expression (biological process, GO:0010628)
- N321_13783: involved in, ISS (has input UniProtKB:E1C3A6)
- N321_08435: involved in, ISS
- N321_13597: involved in, ISS (occurs in skeletal muscle satellite cell); involved in, ISS

positive regulation of protein localization to plasma membrane (biological process, GO:1903078)
- N321_11356: involved in, ISS

positive regulation of protein phosphorylation (biological process, GO:0001934)
- N321_13597: involved in, ISS (occurs in skeletal muscle satellite cell)

positive regulation of protein tyrosine kinase activity (biological process, GO:0061098)
- N321_11356: involved in, ISS

positive regulation of skeletal muscle satellite cell differentiation (biological process, GO:1902726)
- N321_01934: involved in, ISS

positive regulation of skeletal muscle satellite cell proliferation (biological process, GO:1902724)
- N321_01934: involved in, ISS
- N321_13597: involved in, ISS

prolactin secretion (biological process, GO:0070459)
- N321_13862: involved in, ISS

protein homotrimerization (biological process, GO:0070207)
- N321_05045: involved in, ISS

proteoglycan biosynthetic process (biological process, GO:0030166)
- N321_11668: involved in, ISS
- N321_02238: involved in, ISS

regulation of neurogenesis (biological process, GO:0050767)
- N321_08435: involved in, ISS

regulation of protein localization to plasma membrane (biological process, GO:1903076)
- N321_11356: involved in, ISS

regulation of stem cell proliferation (biological process, GO:0072091)
- N321_08435: involved in, ISS

response to growth hormone (biological process, GO:0060416)
- N321_00948: involved in, ISS (occurs in brain)
- N321_07331 (Choline O-acetyltransferase): involved in, ISS (occurs in cholinergic neuron; occurs in spinal cord)

response to heat (biological process, GO:0009408)
- N321_06584 (Glucocorticoid receptor): involved in, ISS

response to lipopolysaccharide (biological process, GO:0032496)
- N321_08435: involved in, ISS

response to xenobiotic stimulus (biological process, GO:0009410)
- N321_04534 (Aryl hydrocarbon receptor nuclear translocator): involved in, ISS

skeletal muscle satellite cell migration (biological process, GO:1902766)
- N321_11356: involved in, ISS

social behavior (biological process, GO:0035176)
- N321_00948: involved in, ISS

vocalization behavior (biological process, GO:0071625)
- N321_00948: involved in, ISS

wound healing, spreading of cells (biological process, GO:0044319)
- N321_11356: involved in, ISS

aryl hydrocarbon receptor complex (cellular component, GO:0034751)
- N321_04534: part of, ISS

axon (cellular component, GO:0030424)
- N321_07260 (Neuronal acetylcholine receptor subunit alpha-7): located in, ISS (part of midbrain; part of diencephalic nucleus; part of neuropil)

brush border (cellular component, GO:0005903)
- N321_04258 (Vinculin): located in, ISS

cell body (cellular component, GO:0044297)
- N321_13783: located in, ISS (part of mesenchymal stem cell)

chromatin (cellular component, GO:0000785)
- N321_08435: located in, ISS

cytoplasm (cellular component, GO:0005737)
- N321_03810 (Eukaryotic translation initiation factor 2 subunit 1): located in, ISS
- N321_13783: located in, ISS (part of mesenchymal stem cell)
- N321_00948: located in, ISS (part of adrenal medulla)
- N321_08435: located in, ISS
- N321_07260: located in, ISS (part of midbrain; part of diencephalic nucleus; part of neuropil)
- N321_06584: located in, ISS

dendrite (cellular component, GO:0030425)
- N321_07260: located in, ISS (part of midbrain; part of diencephalic nucleus; part of neuropil)

extracellular region (cellular component, GO:0005576)
- N321_06350 (Thyroglobulin type-1 domain-containing protein): located in, ISS
- N321_03753: located in, ISS
- N321_05698: located in, ISS
- N321_08435: located in, ISS

filopodium (cellular component, GO:0030175)
- N321_13783: located in, ISS (part of mesenchymal stem cell)

focal adhesion (cellular component, GO:0005925)
- N321_08077 (Paxillin): located in, ISS

inner dense plaque of desmosome (cellular component, GO:0090637)
- N321_04258: located in, ISS

lamellipodium (cellular component, GO:0030027)
- N321_13783: located in, ISS (part of mesenchymal stem cell)

nucleus (cellular component, GO:0005634)
- N321_08435: located in, ISS
- N321_03638 (Ski oncogene): located in, ISS
- N321_06584: located in, ISS

outer dense plaque of desmosome (cellular component, GO:0090636)
- N321_04258: located in, ISS

perikaryon (cellular component, GO:0043204)
- N321_07260: located in, ISS (part of midbrain; part of diencephalic nucleus; part of neuropil)

perinuclear region of cytoplasm (cellular component, GO:0048471)
- N321_05698: located in, ISS

photoreceptor outer segment (cellular component, GO:0001750)
- N321_05045: located in, ISS (part of retina)

plasma membrane (cellular component, GO:0005886)
- N321_08077: located in, ISS
- N321_13523: located in, ISS
- N321_04258: located in, ISS

secretory granule (cellular component, GO:0030141)
- N321_05698: located in, ISS

stress fiber (cellular component, GO:0001725)
- N321_08077: located in, ISS

terminal web (cellular component, GO:1990357)
- N321_04258: located in, ISS

transcription regulator complex (cellular component, GO:0005667)
- N321_04534: part of, ISS
- N321_03638: part of, ISS

zonula adherens (cellular component, GO:0005915)
- N321_04258: located in, ISS

DNA binding, bending (molecular function, GO:0008301)
- N321_09129: enables, ISS
- N321_08435: enables, ISS
- N321_06974: enables, ISS

DNA-binding transcription factor binding (molecular function, GO:0140297)
- N321_03638: enables, ISS

G protein-coupled receptor activity (molecular function, GO:0004930)
- N321_13523: enables, ISS

aryl hydrocarbon receptor binding (molecular function, GO:0017162)
- N321_04534: enables, ISS

bubble DNA binding (molecular function, GO:0000405)
- N321_06974: enables, ISS

calcium ion binding (molecular function, GO:0005509)
- N321_11984 (Troponin C, slow skeletal and cardiac muscles): enables, ISS

choline O-acetyltransferase activity (molecular function, GO:0004102)
- N321_07331: enables, ISS

cis-regulatory region sequence-specific DNA binding (molecular function, GO:0000987)
- N321_08435: enables, ISS

core promoter sequence-specific DNA binding (molecular function, GO:0001046)
- N321_04534: enables, ISS

four-way junction DNA binding (molecular function, GO:0000400)
- N321_09129: enables, ISS
- N321_08435: enables, ISS
- N321_06974: enables, ISS

peptide hormone binding (molecular function, GO:0017046)
- N321_13523: enables, ISS

protein domain specific binding (molecular function, GO:0019904)
- N321_03638: enables, ISS

protein heterodimerization activity (molecular function, GO:0046982)
- N321_04534: enables, ISS

protein homodimerization activity (molecular function, GO:0042803)
- N321_05045: enables, ISS
- N321_03638: enables, ISS

sequence-specific DNA binding (molecular function, GO:0043565)
- N321_03638: enables, ISS

supercoiled DNA binding (molecular function, GO:0097100)
- N321_06974: enables, ISS

transmembrane signaling receptor activity (molecular function, GO:0004888)
- N321_13523: enables, ISS

tyrosine 3-monooxygenase activity (molecular function, GO:0004511)
- N321_00948: enables, ISS

vinculin binding (molecular function, GO:0017166)
- N321_08077: enables, ISS

Organism: Antrostomus carolinensis
